Gene list: Echovirus E14 VP3
Species: Homo sapiens
Database: Enrichr library Virus-Host PPI P-HIPSTer 2020
Set type: human proteins that interact, or are predicted to interact, with a virus or viral protein
Resource: http://phipster.org/

Genes (45):
- CSNK2A1 (casein kinase 2 alpha 1)
- C4BPB (complement component 4 binding protein beta)
- SRC (SRC proto-oncogene, non-receptor tyrosine kinase)
- CD8A (CD8 subunit alpha)
- STAT3 (signal transducer and activator of transcription 3)
- CSMD1 (CUB and Sushi multiple domains 1)
- VSTM2B (V-set and transmembrane domain containing 2B)
- SEZ6L2 (seizure related 6 homolog like 2)
- ITGA4 (integrin subunit alpha 4)
- SUSD4 (sushi domain containing 4)
- ICAM4 (intercellular adhesion molecule 4 (Landsteiner-Wiener blood group))
- CSNK2A2 (casein kinase 2 alpha 2)
- SVEP1 (sushi, von Willebrand factor type A, EGF and pentraxin domain containing 1)
- SELP (selectin P)
- CFHR2 (complement factor H related 2)
- GRB2 (growth factor receptor bound protein 2)
- ATM (ATM serine/threonine kinase)
- SRPX (sushi repeat containing protein X-linked)
- CFHR1 (complement factor H related 1)
- CFHR3 (complement factor H related 3)
- CFH (complement factor H)
- BAG3 (BAG cochaperone 3)
- CD101 (CD101 molecule)
- VCAM1 (vascular cell adhesion molecule 1)
- CD55 (CD55 molecule (Cromer blood group))
- ITSN1 (intersectin 1)
- GABBR1 (gamma-aminobutyric acid type B receptor subunit 1)
- STAT1 (signal transducer and activator of transcription 1)
- CSMD2 (CUB and Sushi multiple domains 2)
- CSMD3 (CUB and Sushi multiple domains 3)
- ICAM1 (intercellular adhesion molecule 1)
- C2 (complement C2)
- EP300 (EP300 lysine acetyltransferase)
- SUMO2 (small ubiquitin like modifier 2)
- NPM1 (nucleophosmin 1)
- CD46 (CD46 molecule)
- C6 (complement C6)
- ATP1B1 (ATPase Na+/K+ transporting subunit beta 1)
- CFHR4 (complement factor H related 4)
- FN1 (fibronectin 1)
- A2M (alpha-2-macroglobulin)
- CFHR5 (complement factor H related 5)
- BRCA1 (BRCA1 DNA repair associated)
- FBLN7 (fibulin 7)
- APP (amyloid beta precursor protein)
